Set: PMC7933275-41419 2021 3517 MOESM1 ESM.docx-0-Up-regulated DUBs Day 3 Versus Day 0 P 0 05
Species: Homo sapiens
Database: Enrichr library Rummagene signatures
Study: PMC7933275
Set type: gene sets mined from supplementary tables of open-access papers
Resource: https://rummagene.com/

Labelled up (9):
ATXN2L ATXN7L1 BAP1 OTUB2 USP2 USP22 USP31 USP49 USP53
